Organism: Mus musculus
Source: Alliance of Genome Resources curated wild-type expression
Aspect: anatomical structure

Genes expressed here (51):
- Arx (aristaless related homeobox): (TS23, RNA in situ) PMID:19030180
- Ascl1 (achaete-scute family bHLH transcription factor 1): (TS24, immunohistochemistry) PMID:28744915; (TS23, immunohistochemistry) PMID:32122989; 6 more
- Ccnd1 (cyclin D1): (TS22, immunohistochemistry) PMID:16627858; (TS20, RNA in situ) PMID:29599703; 1 more
- Ccnd2 (cyclin D2): (TS20, immunohistochemistry) PMID:16627858; (TS22, immunohistochemistry) PMID:16627858
- Cenpf (centromere protein F): (TS20, RNA in situ) PMID:35175194
- Cntnap2 (contactin associated protein-like 2): (TS20, RNA in situ) PMID:35175194
- Dact1 (dishevelled-binding antagonist of beta-catenin 1): (TS22, RNA in situ) PMID:16881060
- Dlx1 (distal-less homeobox 1): (TS24, immunohistochemistry) PMID:17259176; (TS23, RNA in situ) PMID:19030180; 2 more
- Dlx2 (distal-less homeobox 2): (TS21, RNA in situ) PMID:17804629; (TS24, immunohistochemistry) PMID:17259176; 5 more
- Dlx5 (distal-less homeobox 5): (TS23, RNA in situ) PMID:19030180
- Dlx6os1 (distal-less homeobox 6, opposite strand 1): (TS22, RNA in situ) PMID:15376329
- Ednrb (endothelin receptor type B): (TS20, RNA in situ) PMID:35175194
- Efna5 (ephrin A5): (TS23, RNA in situ) PMID:18662335; (TS21, RNA in situ) PMID:18662335
- Epha4 (Eph receptor A4): (TS22, immunohistochemistry) PMID:24381199; (TS24, immunohistochemistry) PMID:24381199; 2 more
- Epop (elongin BC and polycomb repressive complex 2 associated protein): (TS20, RNA in situ) PMID:23180766
- Etv1 (ets variant 1): (TS21, RNA in situ) PMID:17804629
- Etv5 (ets variant 5): (TS23, RNA in situ) PMID:19030180
- Fabp7 (fatty acid binding protein 7, brain): (TS22, immunohistochemistry) PMID:35175194; (TS20, RNA in situ) PMID:35175194
- Glcci1 (glucocorticoid induced transcript 1): (TS24, immunohistochemistry) PMID:28744915; (TS24, RNA in situ) PMID:28744915
- Gsx2 (GS homeobox 2): (TS23, immunohistochemistry) PMID:32122989; (TS20, immunohistochemistry) PMID:11003836; 6 more
- Hes1 (hes family bHLH transcription factor 1): (TS23, RNA in situ) PMID:19030180
- Hey1 (hairy/enhancer-of-split related with YRPW motif 1): (TS23, RNA in situ) PMID:19030180
- Id4 (inhibitor of DNA binding 4): (TS22, RNA in situ) PMID:35175194; (TS20, RNA in situ) PMID:35175194
- Lhx2 (LIM homeobox protein 2): (TS23, RNA in situ) PMID:19030180; (TS21, RNA in situ) PMID:17804629
- Lhx6 (LIM homeobox protein 6): (TS21, RNA in situ) PMID:17804629
- Lhx8 (LIM homeobox protein 8): (TS21, RNA in situ) PMID:17804629
- Lmo1 (LIM domain only 1): (TS23, RNA in situ) PMID:19030180
- Mest (mesoderm specific transcript): (TS20, RNA in situ) PMID:35175194
- Mir124a-1hg (Mir124-1 host gene (non-protein coding)): (TS22, RNA in situ) PMID:35175194
- Mki67 (antigen identified by monoclonal antibody Ki 67): (TS21, immunohistochemistry) PMID:15280216; (TS24, immunohistochemistry) PMID:15280216; 3 more
- Mt3 (metallothionein 3): (TS20, RNA in situ) PMID:35175194
- Nes (nestin): (TS20, RNA in situ) PMID:35175194
- Nkx6-2 (NK6 homeobox 2): (TS20, immunohistochemistry) PMID:14627641
- Nr2e1 (nuclear receptor subfamily 2, group E, member 1): (TS23, RNA in situ) PMID:19030180
- Nr2f1 (nuclear receptor subfamily 2, group F, member 1): (TS23, RNA in situ) PMID:19030180; (TS21, immunohistochemistry) PMID:15548577; 1 more
- Nrarp (Notch-regulated ankyrin repeat protein): (TS20, RNA in situ) PMID:35175194
- Ntn1 (netrin 1): (TS21, RNA in situ) PMID:9362464; (TS22, RNA in situ) PMID:10908620
- Olig2 (oligodendrocyte transcription factor 2): (TS22, RNA in situ) PMID:11091082; (TS21, RNA in situ) PMID:11091082
- Otx2 (orthodenticle homeobox 2): (TS23, RNA in situ) PMID:19030180
- Pax6 (paired box 6): (TS20, RNA in situ) PMID:11060228; (TS22, RNA in situ) PMID:10342446; 5 more
- Pitrm1 (pitrilysin metallepetidase 1): (TS23, RNA in situ) PMID:19877269; (TS20, RNA in situ) PMID:19877269
- Pkdcc (protein kinase domain containing, cytoplasmic): (TS20, RNA in situ) PMID:35175194
- Pou3f2 (POU domain, class 3, transcription factor 2): (TS23, RNA in situ) PMID:19030180
- Pou3f3 (POU domain, class 3, transcription factor 3): (TS23, RNA in situ) PMID:19030180
- Prc1 (protein regulator of cytokinesis 1): (TS20, RNA in situ) PMID:35175194
- Ptx3 (pentraxin related gene): (TS20, RNA in situ) PMID:35175194
- Rbp1 (retinol binding protein 1, cellular): (TS20, RNA in situ) PMID:35175194; (TS20, immunohistochemistry) PMID:11003836
- Shisa2 (shisa family member 2): (TS20, RNA in situ) PMID:35175194
- Sowaha (sosondowah ankyrin repeat domain family member A): (TS22, RNA in situ) PMID:18799682
- Tle1 (transducin-like enhancer of split 1): (TS22, RNA in situ) PMID:20735826
- Ube2c (ubiquitin-conjugating enzyme E2C): (TS20, RNA in situ) PMID:35175194

Structure: lateral ganglionic eminence ventricular zone
Identifier: EMAPA:38306
Parent terms: is a ganglionic eminence ventricular zone; part of lateral ganglionic eminence
